Gene set: cerebellum
Species: Homo sapiens
Database: Harmonizome dataset HPA Tissue Protein Expression Profiles
Description: A large dorsally projecting part of the brain concerned especially with the coordination of muscles and the maintenance of bodily equilibrium, situated between the brain stem and the back of the cerebrum , and formed in humans of two lateral lobes and a median lobe. (BRENDA Tissue and Enzyme Source Ontology, BTO_0000232)
Set type: tissue
Association: protein-tissue associations by differential expression of protein across tissues
Measurement: protein expression by immunohistochemistry

High expression (715):
NFU1, LOC102724054, RALGAPA1, PPTC7, ABHD13, ADAM9, FUNDC1, RBMX2, KIAA0513, PTPRH, LMNB2, RNF41, MYO5A, COX18, ZBTB49, DYNC1I1, LGI2, RTCB, CDS2, ATP6AP2, CFAP77, LRIG1, ZNF599, CEND1, ERVFRD-1,
ABL2, ADARB1, LRRC46, SKIC2, ZNF512, PLXNA4, CA8, PRKCG, HASPIN, BHLHE22, ANGPT2, CCDC175, LOC102724825, AP2M1, ACOT7, CRADD, ATP11B, AP2A1, S100B, CHD2, CENPP, POLR3GL, DLG2, MTG2, CAMK4,
ATP2B2, LRRC30, TOMM70, PRRG4, SLC6A1, HOMER3, FARSB, RPH3A, PDYN, SEL1L2, BDNF, ZNF821, SV2C, ZFP92, PRKRA, SPATA16, SLC39A1, DLG4, GABRA1, CBLN3, KDELR2, SCN7A, ATP2B3, ME3, ACIN1,
MAPRE3, MXD1, KCNC1, MAP2, WAC, DCLK1, OR2T1, DEFB110, NOS1, PACSIN1, PAFAH2, SP9, SNCB, TTC24, CLSTN2, GAD1, FAIM2, TSEN2, SEPTIN4, COMMD6, SNAP91, DNER, KMT2D, DLG3, C1orf50,
ELAVL3, GABBR2, SEZ6L2, WHAMM, AP3B2, SEPTIN3, PLXNB3, AMPH, SPOCK2, MAP6, PAK3, ZIC1, HEY1, PTPRZ1, GRIN1, ZNF551, OLIG3, LRRC55, RAP1GDS1, CAMK2B, IRS1, HOOK3, WASF3, MPG, RHOD,
OLIG2, DHRS13, MSL1, IRX5, SULT4A1, RTN1, SYNJ1, LINGO2, CCSAP, HS6ST2, TUT7, TNFRSF11A, CTSF, UCHL1, SLC17A7, SMIM13, DSCAM, SH3GL2, POU4F3, LY6E, MAP1LC3A, THAP3, CNOT6, FAM168A, GOT2,
BTBD18, SKP1, NAPG, HPCA, KCNIP4, TRIM2, CENPB, BTG2, MAPK10, STMN3, S100P, C9orf50, ZSWIM5, PVALB, RPL36A, SEPTIN5, ELAVL4, CLEC3A, ZNF875, PRRC2B, NOVA1, OR8B4, KCNQ5, SOCS2, PPP1R17,
ABAT, EPDR1, KCNK2, OSMR, TMEM38A, PLSCR4, PPFIA3, NCDN, DIPK1C, ATP1A3, CHD6, REEP2, GAD2, TSTD2, PAPOLG, DLEC1, CDC26, TSC22D2, AURKA, SALL2, HSPA4L, ATP1B2, RAB3IL1, INA, PIANP,
PRCP, SYN1, LINC02872, ZNF674, RAE1, C5AR2, DAO, MOAP1, RBM33, RAI2, FBRSL1, APCDD1, HS3ST1, HCN1, LRCH1, RBBP9, WFDC9, PSPN, GUCY1B1, DNM1, TNK1, KSR2, GADD45G, SDK2, SORL1,
DRAP1, SPRTN, TNFRSF21, NDUFAB1, CACNB4, CHRM1, RBFOX2, CBX7, EPHA4, ZNF174, CERS6, AMER2, ATL1, GDNF, RUFY2, PMFBP1, NRIP2, PPP2R5D, ARRDC3, TMEM242, KRTAP3-3, KRTAP3-2, SYDE2, ADGRG7, KIRREL1,
SPTBN2, PPP1R15B, PTGR3, RNF125, ICAM5, IMMP1LP2, MAGI3, TAC3, CTTNBP2, KIRREL3, GORAB, KCTD8, ZNF711, SLC41A3, NOVA2, CHRNA7, SH2D7, MAPK8IP2, DCBLD2, TNRC6A, MORC2, GPR61, SH3RF2, GP6, GALNTL5,
LRFN5, OGFOD1, EIF4G3, PRMT9, CLEC2L, NOL3, GNAO1, SRPK2, PPM1L, NEURL1, RSBN1L, MAPK8IP3, ZNF638, NOL8, GNAZ, PRDM6, MAGI2, BMAL2, ZNF132, GPR162, SNCG, SCRG1, BCDIN3D, TBC1D25, MAP1A,
PRRT2, OVOL2, CDKN1B, RRP9, OR8S1, RTN4, TRIM39-RPP21, RPP21, ZNF764, ZNF747, MKLN1, SGSM1, SCAMP5, CUL4B, SPDYE4, ATF2, ORC1, ZFYVE9, CFAP61, CALB2, MAP1B, SUFU, ELFN2, RNF25, ZNF613,
KCTD16, WASF1, PAK5, OGDHL, TERF2IP, ZNF804B, TTYH1, CORO2B, SHISA3, LOC100506302, GALNT18, SFXN1, MAPT, CRNKL1, ZMYND8, GNAI3, NAPB, GRB2, EMC4, SPATA25, DCAF10, PLCXD3, NANOS2, GRM4, CSK,
NSMF, TNS4, NOS2, EOGT, TSLIG3B, NLGN3, NOMO1, RAB6B, TEX2, GNL2, MARCHF4, PDHB, PCDHA5, MIA3, PIN1, BCAN, GOSR1, ATN1, POLG2, ANK2, LRIF1, SIRPA, LIN54, PRR13, ZNF346,
B4GALNT1, GCSAM, PSMC4, SCFD2, CALB1, SLC8A2, LSMEM1, RTN3, PPFIA4, EAF2, SEMA4G, FAM241B, PIGL, SUGP2, RGL2, OXR1, IGDCC4, ATOSA, RNF26, GGNBP1, NOC4L, CNTNAP4, SRSF9, AAK1, LDB1,
MAP1LC3B, MAP1LC3B2, CISD2, STXBP1, KAT14, PGAM4, PGAM1, PRKCZ, HRNR, MTF1, CFAP95, SMIM18, CALHM6, LMCD1, TEX56P, CFAP92, TBC1D9, MYL10, DCAF17, MCPH1, ZDHHC9, MCAM, GRM1, CELF2, EFNA4,
B3GNT6, DOK7, LOC729658, SRM, RPS3A, NACAD, SLC25A25, AKR1C4, RNF157, CTSD, TMEM278, ANXA2R, LRRC31, L1CAM, FMNL3, PCSK7, ANO5, RIPPLY3, ATG16L2, ADAP1, NTRK3, WDR27, PTDSS1, SNRPN, RNF112,
MORN1, SLC25A31, TTC7B, PLBD2, KLF15, KHDRBS2, PCSK1, RPP40, SCN3A, LINS1, SGMS2, IPPK, FCRL4, RSAD1, TUB, VWA5B2, ARLN, METTL25, PSMB5, ARAP1, GFAP, PIGS, WRN, SRBD1, GRIA2,
RARS1, RFNG, NDEL1, EIF1AD, MPP3, MAD2L1, PPP2R5B, SLC17A6, HTR1E, SLMAP, LDB2, TIFAB, DIPK1B, BTG3, PRRC2A, ENO3, IDH3G, GRIK3, FAM169A, HSF5, MT-ND1, MTERF2, ADRA1D, SLC1A6, ENTREP1,
BARD1, RALYL, RGL1, CLHC1, KIF4A, ARID5B, NQO2, KIF4B, RBM46, OMG, HAUS7, SLC25A33, TSPAN3, ZNF576, SLC22A17, PZP, HPS1, PARPBP, ERMN, SCG3, CIMIP2C, BRAF, SEZ6, ZNF280C, TXNDC8,
MOG, EFEMP1, VAMP4, OGT, UQCC6, GPBP1L1, TMEM35A, DIP2C, ABCA10, FAM227A, F5, NCOA5, ZMPSTE24, CREBBP, CBLL2, SHROOM4, RNF11, PCDHGA10, PCDHGC4, PCDHGB7, PCDHGA2, PCDHGB2, PCDHGA3, PCDHGB1, PCDHGB6,
PCDHGA7, PCDHGC3, PCDHGA12, PCDHGA11, PCDHGA9, PCDHGB4, PCDHGC5, PCDHGA8, PCDHGA4, PCDHGA6, PCDHGA5, ACADL, IL17REL, FANK1, ATP5PO, DLG5, PNMA1, CDIPT, DYRK4, KPNA5, RGS7, NFATC3, GAP43, SGIP1, KRABD3,
ITPR1, CT83, ATP6V1G2, MRPL27, NUDT19, PPP1R9A, ATCAY, PITPNM1, HPCAL1, NCALD, PCDHB7, DOCK3, CRYBG2, STS, TXNL1, NANP, PGLYRP3, CEP97, PRKCB, COQ6, UGGT2, OR13A1, CTTNBP2NL, CA10, BNIP3,
AGBL4, GSK3B, KLHL25, ZNF783, MIB1, STX1A, CALML6, PNMA2, TTC13, RAB11FIP5, SCYL2, TNFRSF6B, IQCN, NDUFS3, TANC2, FAM13B, TPPP, DPYSL5, BRD8, TMPRSS11F, ZNF155, CCND3, PLA2G2A, EXOC6, TBC1D12,
SLC6A16, EIF2AK3, NUDCD3, BRD1, ZNF672, MATCAP2, CD163L1, FXR2, FMR1, ATP10D, PPIE, LRTM1, RCN2, ITIH5, LOC101929829, GPRC5A, KIT, PSIP1, PLAC9, OR2B11, NPSR1, HEPACAM2, NSUN5, CYB5R2, GNPTG,
PHF20L1, ABI1, MXRA8, POLR2A, CHST2, TBXAS1, ZNF862, MFAP3, ANGPTL3, SYT8, NCS1, PITHD1, DDX27, FAM174A, MTX1, NEUROD1, NAV1, USP46, USP12, SLC1A3, GABBR1, SLITRK5, ACLY, FOXF1, SVIL,
PTGIS, TRIM33, DCTN4, ACAD11, CAMK2A, DCAF16, ZNF423, ETNK2, TTF1, GALNT17, CIDEB, MMRN2, CSPG4, MNAT1, ARHGEF10, MAGEB4, FABP7, GLS, OARD1, ALG9, UBE2Z, ZKSCAN1, KCNJ3, CAMK1G, ARMCX3,
RBX1, FAT1, ZNF653, ANKRD18A, TPD52L3, GFI1, GDAP1, ANKRD18B, KDM5D, SGK1, HNRNPR, WFDC3, SIRT3, FCRL3, CFAP47

Low expression (2108):
LINC01548, RRP8, WDFY4, AKAP13, NDUFAF7, SETD6, ZNF569, CENPM, DDX60, APOL5, ZMYM5, TRIM22, CYFIP2, RELA, ABCA1, FERMT1, DDX60L, YJU2, TXNDC9, ACOD1, PGPEP1, TNFRSF10C, DESI1, PRKD3, UBA52,
FADS1, ARNT, TCTA, TBX18, APAF1, FZD3, PHAF1, TCTN1, ASTN2, ZNF451, EDDM3B, SUMO3, HADHA, GPR88, SMLR1, EIF2B2, AARS1, URB2, ABCA7, CAPZB, STAMBP, RNMT, HS1BP3, LEMD2, VCL,
PTTG1IP, DNMT3A, GPATCH2L, MIF4GD, RPS6KA1, SIL1, CD151, SIGLECL1, SMAD9, TRIM31, ACTN4, CENPE, MPZL1, BCL2L12, INTS10, SBF2, CHST12, DMP1, TPD52, ANXA3, MRPL15, TMC7, TIMP2, ABCB10, BPIFB6,
RPUSD4, C10orf71, TAAR1, RERGL, ZNF639, TGFA, NTPCR, P2RX1, TRIM21, ITGB1, SLITRK6, TAPBPL, IFT38, SLC9A6, CLDN22, NANOS1, BPNT1, AP4B1, ARPIN, SPPL2A, CAD, PIEZO2, SERAC1, RALGPS2, AKAP9,
PARS2, GPD2, KERA, ZNF700, ZNF69, ZNF763, ZNF439, ZNF440, NUDCD2, SANBR, RAB35, ZNF322, EWSR1, RAVER1, IQSEC2, TMEM170B, ARFRP1, SUGCT, ARHGAP17, NAIP, RCC1, PPIC, NME6, GPR135, PLEKHS1,
DUSP23, GSR, ACD, TMEM131L, ENOX1, SPCS2, SLC25A30, TGIF2LY, LINC01620, ENSA, ZBTB8A, RNASE9, COG4, PKD2L2, PM20D2, FBXO7, MCEE, NUP107, CRLF1, VMA22, P3H2, PACSIN3, CES4A, MYO9B, PFDN2,
GLIS3, PDSS1, FAM221A, ASPM, TCEA1, ESCO1, NBEAL1, MOK, CHMP1A, OSBP, CLCF1, EVX2, SGTA, NEK1, GPANK1, TSG101, TOMM6, ELF1, SERPINB5, CYB5R1, KCNJ15, DRG2, COL20A1, RBP5, MROH1,
DHRS7C, PI16, RASL11A, PMPCB, DCAF4, DAPP1, TUBB1, NUTF2, FOXP1, KIF6, CPNE3, HGH1, TMEM47, SQSTM1, SSBP1, ABCC11, C8orf34, DENND6B, WDTC1, CFDP1, LTBP4, ING5, MTMR3, PHLDB3, MPEG1,
RPIA, TBC1D21, NUBP2, SEPTIN10, C16orf96, CTNND1, SLC1A5, CDC23, GSTO2, EPCIP, PAFAH1B2, MYOG, COL10A1, CA5B, EZR, YWHAQ, GRAMD2A, TAMALIN, RAB32, POLR2B, TLN1, GPR142, TMEM177, XRN1, XTBD1,
G6PD, MYO1C, PGPEP1L, FAM47B, RNF24, F8, SARS2, PRAME, CRISPLD2, ATXN2L, QTMAN, NUDT14, NUDT7, CRACR2A, USP54, NIT2, SLBP, GLIPR2, RAP1A, SAMD10, AGMO, ZNF668, UFSP1, ACSL1, PABPN1,
BCL2L2-PABPN1, IMPDH2, INO80D, PKM, HDAC1, MTHFD1, HIBCH, TAPBP, CWH43, FBXL14, FCHO1, TCIRG1, CARMIL2, RAPGEF5, RINL, NECTIN2, USP17L21, USP17L22, USP17L20, USP17L2, USP17L5, USP17L24, USP17L19, USP17L17, USP17L15,
USP17L13, USP17L12, USP17L11, USP17L10, USP17L18, ADGRG1, RPL21, ZNF24, PARVA, IDI1, TRIM59, GDPD3, MMS19, DGKD, C3orf62, ACADVL, PGF, DDX53, ADH5, SLC25A26, RAB10, HSDL2-AS1, TUBB2B, GARNL3, RGS4,
CABCOCO1, JPT2, MGAT4D, KCNE4, PPOX, NR2C2AP, SLC9A5, RNF146, PIK3C2A, CNDP2, TUBB6, TUBB3, NCBP3, DNAJC21, IL7, CISD1, QSER1, ING4, ZCCHC2, GHDC, CFAP36, MED27, ZBTB41, HSD17B8, CCDC9B,
ERAP2, AKTIP, COL12A1, ZNF213, C9orf72, KATNB1, EIF2AK4, ADAMTS10, VAMP8, ZCCHC9, ENTR1, TCEA2, ATG101, NHEJ1, KNSTRN, F11R, RPS6KA2, BORCS6, PAGR1, ARSF, MARF1, COPG1, ELMOD3, SNX17, HMCES,
RAD51AP2, TNK2, PCDHB12, PCDHB11, TPRN, PLPP6, UMPS, HEMK1, EIF2S2, LRRC25, DHRS1, DPP3, CYP2R1, PTPRF, CFAP157, IL33R, CCDC121, C5orf63, MMP14, VN1R4, ENHO, RAB25, PHACTR4, UBD, VWCE,
BTN3A2, STAB1, REST, INTS14, SUMO2, SCUBE2, C19orf44, SLFN5, SMIM14, DPM1, ACOT6, NEURL4, DDX3Y, FBXO6, LAMA4, PRIM1, PTPN1, SYT16, OR10S1, KIAA1958, P4HB, NSUN7, KPTN, CENPL, CHST7,
LIMS4, LIMS3, LIMS1, GSDMD, KCTD4, DDO, FSD2, EFCAB5, MARK4, AJUBA, HMX2, ACSL3, PEPD, SH3GL1, CDH5, SPOPL, TICAM1, CFAP251, RABL6, LOC102723646, ARMCX1, ACHE, RFX7, MN1, ANAPC10,
ZNF484, STX17, TIMM44, RIMOC1, DYM, OR6B1, IL15RA, AZIN1, MRI1, PACSIN2, PCBD2, HMBS, HMGCL, RIGI, TULP2, PKD2L1, TEX22, CFAP20, ZNF502, WWTR1, ANXA2, PPIA, TPP1, PSMG2, PXT1,
BCAT2, PPEF1, ANO6, TREM1, IFTAP, DCXR, CCNB2, EXOC3L4, PRSS54, SETD4, YY2, SLC12A2, GOLPH3L, STC2, LINC02694, ANXA9, PLOD2, SNAP47, SEPTIN9, ATAT1, DRC4, DHFR2, SCD, HNF4G, UFM1,
MB21D2, PTCD1, ATP5MF-PTCD1, ZFP28, LIF, NUBP1, NUB1, SUCLG2, DOP1B, ODR4, PNPLA4, TACC2, PTTG2, C15orf62, HSPA1A, PHF11, THBS1, FKBP10, SKA1, NCAPD2, HADH, BMPR1A, TRPM5, NWD1, ARL2,
TDRD9, DEAF1, C5orf22, ITGA2, TUFT1, HERC3, MYO5B, RILPL1, SFRP1, ADAMTS14, ADPGK, AFF3, MRPL4, INSRR, MRNIP, POM121, SLC39A4, LRCH2, SDR39U1, TRIM47, MLYCD, PITRM1, CRYBG1, TMEM215, ANKRD49,
LDHD, GSPT2, MAD2L2, BORCS8, NIBAN2, PPP2R1B, FFAR4, AFG2B, FAM110D, MINPP1, TESPA1, MED10, FJX1, MEIS2, NOA1, STXBP5, PIH1D2, NAMPT, USP50, GRIN2C, FASTKD5, FSIP1, POLR2H, NMU, KCTD20,
CD276, CFAP418, XKR6, LAMTOR2, SLC25A1, TSR1, GRN, CEP350, GPR173, USP6NL, NOSIP, DISC1, HSPB1, THAP2, CHPT1, PDF, NSUN2, TMC2, TRIM23, HSBP1L1, ARHGAP18, ITFG2, MYO6, CACNG1, KLF16,
OR8K1, ARK2C, STOML3, PML, IRF1, RNASEH2B, MAPK1IP1L, GARIN5A, WDR24, KRT23, TMTC1, PAOX, VPS26A, MAN2B1, SYPL1, C19orf38, AJAP1, PPDPF, COL19A1, OAZ3, NR3C1, G3BP1, BECN1, AZIN2, MOGAT1,
ZNF816, ZNF157, GAB3, FAM174C, TMPRSS4, ZNF184, PCDH7, MCIDAS, SHMT1, FKBPL, EPS8L2, FGL1, TTLL6, LINC01565, RUFY1, SCUBE1, GALK1, REM1, CHD3, MS4A7, MAGEH1, PKNOX2, LRRN4, DIAPH2, ZKSCAN7,
PNRC2, FLNB, PPP1CC, GABRA2, KRT24, LOC100509620, SLCO4C1, SCP2, ZBTB14, STAT3, SPINT1, MVB12A, TRAPPC6B, CDC42BPG, UNC45A, TCF21, HEY2, TBCEL, RCOR1, EEF2, FNDC5, INTS15, COX15, ECHDC1, PDCD4,
RAD9A, ASPSCR1, MICU2, ZNF267, MTARC2, CYP46A1, KANSL1, GIPC3, METTL9, LOXL2, KLHL26, TBCA, C6orf52, UXT, UBE2L6, DRC9, PRELID1, OAZ1, RUVBL1, CCDC140, DAPL1, SLC18A2, ST13, ZCWPW2, TPCN2,
RGS22, ESPL1, CCDC14, UNC5CL, TMUB2, MAS1, DRC5, GUCY1A1, MGME1, RPS6KA4, HLA-B, UNC5D, TMEM45A, DOCK9, THNSL1, MCCC2, ADAMTS4, CCP110, FLOT1, EHBP1L1, KCNH2, LOC101928524, FFAR3, MAN2C1, RAB15,
TUBB4A, EPHA7, SLC11A2, ATP2B4, FAM25C, FAM25A, CALML3, RSPH14, CTNNA1, MLPH, NYNRIN, TLR5, HSDL2, BCL7C, SLC30A2, ZNF70, TAF9B, S100A11, SMC4, TRIM38, GALNT11, NCK2, C12orf42, CDKAL1, RLN3,
CCS, REXO2, DUXA, CHIT1, SYNE2, RNGTT, COG7, ECH1, LITAF, COQ10B, CALM2, MCOLN1, ANKS1A, OLR1, CIROZ, UHRF2, DBX1, CFAP70, BTAF1, MIB2, RPAP1, NECTIN1, TBC1D2B, H6PD, PIK3C3,
FRMD1, CATSPERB, HSD17B12, C4orf36, ZFP36L2, LSM4, CTDSPL2, NADK, APIP, THSD7B, PCARE, NRDE2, SPIN2A, SPIN1, PPIL3, CARD6, DRAM2, ZNF454, ZNF383, KMT2A, DDX3X, B4GALT1, SNX1, GPATCH8, VWA1,
FMO1, BRAT1, OR2M4, UCHL3, CDH9, CCDC82, ASPDH, ZNF641, NECTIN3, PDAP1, PALMD, GSPT1, ILK, MAVS, TDRD1, PLA2G6, YBEY, IFI30, TMEM176A, GCH1, ANKHD1-EIF4EBP3, ANKHD1, TSEN34, GPR153, P4HA2,
LRRC18, PDLIM1, CIP2A, NLRP1, MARCHF8, ZNF565, AXDND1, RPUSD2, DOCK6, TRADD, LACC1, CD9, SETD5, MTR, ULK3, BRMS1, EIF6, RGS19, TNIP1, DNAAF6, SPCS3, PRDM10, ZNF266, RANBP1, MATCAP1,
FAM229B, CIAPIN1, MAOB, SRPRB, EIF2D, CCKBR, NEDD4, MSRB2, LGI3, ELF4, STK35, ASTE1, MUL1, CCT6A, NSMAF, PYGO2, FDX2, HAUS3, SLC24A2, ABR, RAPSN, MDH1B, NIPSNAP2, DMRTA2, PCMTD1,
LMAN2L, DNAJC3, TPD52L2, BBLN, DERL1, PCDH17, TTC7A, EXD3, NAA40, TUBGCP3, CYTIP, CCDC7, GRAP, FAM120B, CD2AP, LOC100128398, LNX2, STKLD1, API5, PRR16, IRAK3, RIC3, FASLG, PXDN, TBC1D5,
SLC17A3, IZUMO2, NOL10, PPIB, EVA1C, ZNF287, THUMPD1, PTGFRN, IFIT1, DPPA5, SLC7A6OS, CAPN10, RET, PNMA6A, CMPK1, GART, NUDT9, MKX, CAGE1, TTC12, ITGBL1, SMAD4, LSR, CHMP7, GATB,
SKIL, LINC02907, ANGPT4, COMTD1, LSM6, TMC8, LAMB3, PMS1, HBS1L, PCDHGA1, C11ORF48, NPC1, FETUB, TP53I3, IQGAP1, RPS14, HAT1, SAR1B, MINK1, ZNF827, KCTD19, TRAK2, MIDEAS, RNF111, PAN3,
GDF6, SLC35E2A, NUBPL, SLC6A5, PPEF2, ANKRD50, GJB6, GOLGA6L4, ZNF778, CYB5D1, PPP4C, UGCG, GPER1, DRC11, SREBF2, ADGRF3, HSPA1B, C2orf80, RAB6A, MMP25, RGCC, FARP2, CLSTN3, DERL3, FAM186B,
FGF10, TIFA, PJA2, KCTD9, PSEN1, FASTKD1, CDHR1, PDLIM5, AK8, UFSP2, SAXO2, CIDEC, DSG2, MIF, UBTD2, LGR6, FRZB, LAMA1, TEX14, GSTZ1, FAAP24, SPATA24, PPIAL4D, PPIAL4G, ERAP1,
FOXO1, CYP20A1, RANBP6, ALDH1B1, OR13C3, TCL1B, POLR2C, SPIRE2, LAP3, CREBL2, ATP8B2, RPGRIP1L, NMI, C12orf76, ANXA4, ITGA11, XPA, ZBTB34, PRKD2, ADAMTS7, FREM2, ZC3H10, CALCRL, UCMA, AARD,
DECR1, PPP2R3C, M6PR, JAKMIP2, DIMT1, SLC39A9, ADGRF1, MICOS10, MC5R, BTNL9, MRPS11, SOX7, HCCS, SKP2, LGALS3, CHIC2, CHIC1, CHAF1A, PPP6C, GSC2, OPHN1, LIPC, CABP1, GMCL1, ZBED8,
CDH3, CBR3, NMNAT1, LCMT2, ACTR5, R3HDM4, USH1C, PURB, CCDC88B, TOR4A, PARK7, NHLRC3, OPTN, MICOS10-NBL1, EIF2B3, ATP2C2, PDSS2, LRRC17, GNAI1, FDFT1, BAZ1A, TIGD7, RAB6C, CSMD2, EML4,
AMDHD1, CLCC1, KIF2C, KDM2A, DYNC1I2, CKAP5, TMSB15B, SIRAL1, CCDC185, TOX, MSTN, ZNF436-AS1, ZP1, CNOT8, ADK, SMO, GOLGA8R, GOLGA8N, ZC2HC1C, PLGRKT, UNC93B1, NUSAP1, CCDC68, KIF3B, LINC01554,
CTSZ, RALGAPA2, NUDT12, TBX22, CRYGN, RSAD2, METTL21A, PREPL, DAAM2, HTR1D, NDUFAF4, KNTC1, LGALS9, SVIP, MGMT, CX3CL1, TDRD12, LIFR, LRRC57, ZKSCAN3, ZKSCAN4, SAE1, ANKRD27, SLC7A2, VPS8,
ARHGEF15, SERPINB6, PDCD2, XAF1, LPIN1, RSKR, SAMD3, ADRM1, PRODH2, ECHDC3, PLCD1, PLA2G5, POU2F1, ST6GALNAC6, MRPS22, DEFB114, CERKL, POLR3E, CCNI, CCDC148, TRMU, CMPK2, TRIOBP, MRPS18C, THRSP,
WNT10A, CLPX, CD300LD, NUMB, MAST2, TRIM25, NFYB, ANKRD34C, PRPS1, CRTAP, VASP, SQOR, ETV3, COL11A1, OVCH1, KLHL35, LIMA1, DDX19B, SSH3, MAP1S, KCMF1, TMEM225, ZC3H12D, ELMOD2, NFKBID,
GRB14, MINDY4, CYB5R3, NPEPL1, KIAA1143, FLII, WASF2, SGCZ, BAX, YARS2, SAPCD2, S100Z, ITPRIPL1, KCNJ4, APOL6, GCNT1, TSPAN33, CLDN9, CLDN6, ILDR2, NXPH1, THADA, ARHGAP33, ZNF165, MID2,
GGN, TPST2, GTF2IRD1, CHKB, MRPL42, ZNF277, TPH2, CLIC1, NOTCH1, HRH4, B4GALNT4, PGD, F7, RPE, RPEL1, FAM89A, MTPN, CSDE1, GARIN1B, MSH4, SYMPK, CRAMP1, SECISBP2L, ELP3, MRRF,
NSMCE4A, PSTK, RFPL4AL1, RFPL4A, MRPL39, BOLA1, CAP1, MINDY2, BEX3, CPT2, ABCG4, RNF5, HLA-E, SNX2, ZNF688, PFDN4, SLC8A3, MRPS15, EIF4EBP1, GNB1L, ENGASE, TRMT5, STK38L, KIF14, PSMB8,
NUP42, STAT6, MAP3K6, COMMD3, SNX18, TUBGCP6, GRIN2D, MCHR1, SAXO5, GGA2, NOG, TDRD10, ZIK1, ISY1-RAB43, METTL16, DBR1, SEMA7A, MOSPD3, CDK18, LRRC3, TAFAZZIN, TXN, B2M, PTPN9, SCUBE3,
PSMF1, ATP6V1G1, STRAP, GADD45GIP1, SYT17, GPX4, SERPINA7, RPS6KA3, DNAJB9, C8orf33, RUVBL2, RNF126, PHF21A, ZGLP1, SPMIP3, FRMD6, COL25A1, URM1, CDV3, C1QTNF12, PGK2, SYTL3, NHERF1, FADD, ZDHHC5,
RAD54B, HDAC6, IGF1R, STK24, DEPDC4, KLC4, METTL21C, TRIM60, HACL1, ZNF543, ANKRD20A4P, ANKRD20A2P, MTRES1, ZNF804A, C12orf43, TMEM208, RBBP8, ACTMAP, SSX7, SSX5, SSX3, SSX1, POLR1F, ZNF776, CDC7,
NME7, CSNK1G3, ZNF324B, PIP5K1B, LOC100240735, SLC35A2, TMEM88, BHLHE23, DENND2A, MEIOC, PRDM4, SMTNL1, USP47, GNAT2, ERMAP, APOBEC3C, ABHD11, LMO4, TRO, ZC3H11D, ARID3A, ACACB, RIC1, ZDHHC7, PKP3,
CDH18, ANKRD13D, MASP2, TEN1, WSCD2, SHC1, IL5RA, SMIM29, GIN1, MAGED2, WIPF3, SERINC5, OR1S1, OR1S2, GPR132, BBX, MRPS24, TANGO6, LDHB, ZFYVE19, SNX9, CMYA5, GID4, CIMAP3, OFD1,
OR5A2, WBP1, SHARPIN, RBBP8NL, NAGA, NUP58, ALDH7A1, TRAPPC3, TRIM49C, ISY1, AK2, CACNA1B, ADAMTS9, DPEP2, PPP1R14D, SMAGP, PACS2, NHSL3, SFXN2, PRKRIP1, NT5C3B, TMC6, MRPS18A, DDX39A, ADGRD1,
CNBD2, SPEF1, PLCB2, IKBKB, EIF2B4, PDIA5, RP2, TYK2, PLXDC1, UBXN1, NCKIPSD, GLT1D1, TRAF6, CCDC6, C8orf48, DZIP1L, FAM20A, AAGAB, EPHX2, SYTL2, SOS2, CASP2, SUMO1, C7orf57, ARMC6,
GALNT10, MAN2A2, FER1L6, SDC4, CUX2, PMM2, EIF5A, PCNA, CDH7, CRY2, FBXL20, DUOXA1, SOCS4, NRG4, DUS3L, SRFBP1, HUS1, SEMA4B, SEPTIN4, ZNG1A, PARP12, FRY, TTC4, DKK1, ADAT1,
MCFD2, ADCY3, PAIP2, LZTS1, ERLIN1, FAM186A, OR4X2, KYNU, DHDDS, LPAR2, MGST1, DMRT2, WDR64, WDR43, HOGA1, ARFIP1, SH3YL1, VRK2, TRIM43, BICDL2, MZT2A, MZT2B, AGGF1, BRD10, SIGIRR,
BAK1, SAT2, TTI1, TMEM63C, STK32C, C11orf52, AVL9, H1-0, TECR, ZFYVE16, COQ9, KAT7, ZNF774, LSS, CD244, OXSR1, TMEM205, RPTOR, UBC, TMEM71, AFTPH, KRT73, NPHP1, LAMTOR1, SWT1,
RUSC1, CAND2, CTXN2, SLC30A7, DEFB129, MYH9, VSIG2, SP100, LZTS2, SNRNP200, ADAM8, USP14, SCP2D1, GASK1A, CFAP97, MIEF2, YAP1, HOXA1, ATIC, SNAI2, TMED5, ZBTB35, DCTPP1, ITGA3, ZNF438,
FAM167A-AS1, GRXCR1, IL9R, CD300LD-AS1, FGFRL1, SPATA20, TPT1, IVD, SCGB2B2, PALB2, INPP4B, PHKA2, PEX5, MPPE1, TMBIM1, WDR33, PREB, POLH, DCAF4L2, FYCO1, ALKBH8, SMG7, ESRP2, TMEM263, CEMP1,
ERMP1, ZNF655, LIX1, CCRL2, TMEM229A, POLQ, NFKB2, TMTC3, ANKRD30B, GLRX3, CD99L2, APLNR, STAT2, CCDC83, WRAP73, SMC1A, TOPAZ1, TXLNG, H2BW1, RPS28, RHBDF2, FKBP5, IFT54, NLRP10, HEPN1,
BTBD10, PPP6R3, BAIAP2L2, SKIDA1, C1orf159, FIGN, EHF, RPS9, SASS6, PLAAT5, TMEM51-AS2, PLAA, MRC2, ARHGEF18, MYCBP, C6orf141, CDH1, VRK1, AKR1C3, RERG, PBXIP1, SCRIB, GCDH, CDCP1, MAP2K7,
CRYZ, INSR, LMTK2, MACO1, C18orf63, LRRC1, COL18A1, SMG8, MUC1, C1QL2, THEM4, C16orf78, INTS12, XPNPEP3, SLC2A10, SPMIP8, VANGL1, KIAA0753, TMTC2, BTBD7, SHC3, NGRN, TFDP1, UBXN7, SNX5,
MRPL13, IFIT3, MTMR12, GPR137C, ACOXL, PPP1R11, SYNGR2, DNMT3L, ALKBH2, CDAN1, PNKD, DDB2, CDIN1, ACTN2, SLC6A13, CCDC13, GALNT6, AKAP19, SCAMP2, AKT1S1, CPZ, FUCA1, SLC16A1, L1TD1, SS18L2,
OMA1, SZRD1, MAPRE1, PACC1, IP6K1, SMOX, SRRT, PBDC1, CEP89, METTL18, TMEM141, PDCD5, ACSF2, DDX21, TSPAN6, MAP3K10, ATAD3B, ATAD3A, IWS1, S100A10, PAQR9, DNM2, SELENOS, VPS37B, NAGPA,
SDF2L1, RABGGTA, UFL1, PBK, STK32A, MBD1, CFAP221, SMIM19, COPE, HDDC3, NMNAT3, MAPK13, SPEG, ARHGEF5, DDTL, SARNP, LRATD2, ZBTB24, GIGYF2, DSN1, TSPAN15, GADD45B, MCM6, ALG5, MRPL18,
SFXN5, PIGA, GRAMD4, TFB1M, DHX57, CDKN2D, RNF150, CLDN5, TTLL9, SLC16A4, GRB7, ACO1, CTBP2, AUTS2, MRPL32, NODAL, MGRN1, DCAF11, MVB12B, RPS29, WEE1, IFNG, NAAA, TSGA10, TRIP12,
TRMO, SNX14, DDC, PRRG2, CALHM5, HPS3, PCOLCE2, RNF130, DEFB118, RORA, PCOLCE, CORO7, TMEM151A, PTPN20, RASSF4, ZNF263, PGM1, HSFX2, KLK14, FAM167A, ASPNAT, ZNF584, BTBD3, POTEJ, CORO7-PAM16,
KATNBL1, CFAP299, CXXC5, TMEM107, SNRPD1, BBS4, ABRACL, ASAP1, NR1I3, SCHIP1, TRAPPC8, MKS1, C12orf57, ASB7, RAG2, AGRP, PHF10, RAC3, ZNF606, TSPAN4, SSTR1, HMGB1, MAOA, USP4, NECAP2,
CLPSL2, DIS3L2, P3H1, RPL23A, ARL13B, TXNDC12, PDC, MRPL30, ARHGDIA, ESYT1, MGST2, GSX1, B4GALT2, LTB4R2, LYG2, BNC2, OR5T3, BICC1, BIVM-ERCC5, SVOP, SOS1, TNFSF14, NCAPG, WDFY3, ALG2,
TMPRSS7, ZNF426, ECI2, WEE2, TWF1, PTPN21, MTNAP1, HCAR3, HCAR2, HMGCS1, ITGA6, PSMA3, IDH2, ACER2, GAL3ST1, DSTYK, TRIR, RNF39, NOX1, LOC729173, CRX, BRINP3, SUMF2, NLRP14, UTRN,
PPM1K, ACVR2B, SRPK3, AIRE, CDKL2, EDN1, TRPA1, SCTR, FIRRM, MNMIP1, IFITM5, KLHL8, GIPC2, COL13A1, SNX12, SPOCK1, EHMT2, IL15, HENMT1, MRPL51, CPAMD8, RP9, SOCS5, CATSPER2, GLRA1,
FIBIN, DNAJB1, XPO6, VWA8, ANKZF1, CEACAM16, LRFN2, PCLO, NSUN6, UPF3A, PTCHD1, IFT122, ATP13A3, EFNB1, HTRA2, PLXND1, ESPNL, TECPR1, MROH7, ASXL3, FBP2, CXXC1, SLC38A12, CHEK2, ADGRG3,
MAPDA, ACSF3, RFTN2, RGS16, MYDGF, SYCE3, RHOJ, CDK5RAP2, PTER, RBM47, DGLUCY, CHKA, MRPS5, PDE4B, EDEM1, EDC4, WT1, IL1RAP, ZC3H3, DISP3, SFRP5, FOSL2, PAPSS1, JAML, LRCH4,
ZNF185, DIDO1, DEPTOR, SLC35B4, ENPP2, AGK, CHRNA1, SCGB1D2, ARHGAP1, IRAK2, KLF7, TMEM9B, ERMARD, MOGAT3, ANKRD52, ROCK2, MCM4, DNTTIP1, LRRC37B, ACBD4, REX1BD, ZNF224, ARHGEF35, EPHB3, TRABD2A,
TRABD2B, SLC6A7, MED20, CCDC144A, TDRP, EXOC3L2, EXT1, FUZ, PGLYRP4, TPRA1, ZFP57, ATAD2, SLC22A7, MYOF, LOC100507855, SNX29, SPG11, DDI2, DHRS9, TNFRSF14, FBRS, MGC34800, TEKT2, ERCC6L, HPGD,
ZSCAN9, HDDC2, MYO1B, TBC1D22B, BCAR3, AAR2, CIART, ACAA2, CHTF8, LRRFIP1, GTF2H3, SLC5A12, ACCS, DGUOK, SPSB2, GTF2B, NAA80, DAPK1, KRTAP19-4, PDZD11, OR10C1, EXOC6B, ETAA1, JRKL, RRM1,
SULF1, ELP4, IMMP1L, PDXDC1, OR8U3, ABCC10, PFDN5, NOX5, TSEN15, SLC9B2, PLEKHA4, RPLP2, ZNF30, IMPACT, SLC20A2, NAT8, CFAP46, CLK3, PREX2, ZRSR2, TCF25, DCDC2C, MCUB, NBEAL2, ZBTB9,
QTGAL, TRAPPC5, CDCA5, CPED1, CGN, SARS1, EGR3, DNAAF1, FBXO38, IL1RAPL2, TOMM5, DPP9, PHYKPL, CD300E, ADCY10, SMCO3, LYPD2, PLA2G4A, PKIA, CTDSP2, CEP164, ADGRF2P, GPRC5C, ZFYVE27, PIWIL3,
ACKR3, IST1, PPIL4, LRP5, SIGLEC8, LILRA4, TREX2, VTA1, ZNFX1, BROX, ALDH9A1, MAF1, KLHDC1, C2CD3, TIGD1, PPID, EID2B, TASOR, GNA13, GALNT12, DUSP1, WNT2, DNAJC4, OBSL1, CYB561,
NEK3, RIC8A, EPHB4, C8orf44-SGK3, SGK3, ACSM6, TRPC4AP, SWAP70, CDK20, POFUT1, AK9, JUP, SLC6A6, PPP6R1, KDM4E, NXNL1, TRIM58, BDH2, POC1B, MSRB1, ABCB5, CLDN3, PLAU, PRR23E, PP2D1,
NPVF, TSC22D4, EIF4EBP3, EMD, IKZF2, ERCC6L2, MRPL41, SPANXA1, SPANXD, SPANXC, SPANXB1, CCDC28B, AHNAK, STK16, ZNF891, MSL2, CCNG2, SH3BGRL, SGO1, SHISAL2A, FAM161A, HAX1, UBAC2, ATP10A, HLA-DQA2,
RFC5, EFHC1, LDAF1, GDPD2, OR51E1, TSPAN31, PRDX4, GLRX2, KCNJ8, SERINC2, MCRIP1, RPL10L, MYO7A, VCF2, FRMD5, C2CD4B, GJB2, WDR89, SDHD, FSBP, VPREB3, TC2N, IL4R, CRPPA, TEP1,
COPZ2, OAT, PDE12, HTR1F, DEFB125, FLACC1, ABHD3, MRPL53
